microRNA set: GFRA1
Species: Homo sapiens
Database: miEAA, miRTarBase mature

microRNAs (33):
hsa-miR-1248, hsa-miR-1305, hsa-miR-139-3p, hsa-miR-147a, hsa-miR-148b-3p, hsa-miR-335-3p, hsa-miR-3925-5p, hsa-miR-4289, hsa-miR-4504, hsa-miR-4510, hsa-miR-452-5p, hsa-miR-4676-3p, hsa-miR-4738-3p, hsa-miR-4753-3p, hsa-miR-483-5p, hsa-miR-542-3p, hsa-miR-548g-3p, hsa-miR-574-5p, hsa-miR-589-5p, hsa-miR-6127, hsa-miR-6129, hsa-miR-6130, hsa-miR-6133, hsa-miR-6760-5p, hsa-miR-6809-3p,
hsa-miR-6818-5p, hsa-miR-6820-5p, hsa-miR-6867-5p, hsa-miR-6873-5p, hsa-miR-7-5p, hsa-miR-7154-3p, hsa-miR-892c-3p, hsa-miR-942-5p
